Gene list: Formation of paraxial mesoderm
Species: Homo sapiens
Database: Harmonizome dataset Reactome Pathways 2024
Link: https://reactome.org/PathwayBrowser/#/R-HSA-9793380
Set type: pathway
Association: protein-pathway associations from curated pathways
Measurement: association by literature curation

Genes (59):
ADRM1, BMP4, CREBBP, CTNNB1, DLL1, DLL3, EP300, EPHA4, FGFR1, HES7, KAT2A, KAT2B, LEF1, LFNG, MAML1, MAML2, MAML3, MAMLD1, MESP2, MSGN1, NOG, NOTCH1, PSMA1, PSMA2, PSMA3,
PSMA4, PSMA5, PSMA6, PSMA7, PSMB1, PSMB2, PSMB3, PSMB4, PSMB5, PSMB6, PSMB7, PSMC1, PSMC2, PSMC3, PSMC4, PSMC5, PSMC6, PSMD1, PSMD11, PSMD12, PSMD13, PSMD14, PSMD2, PSMD3, PSMD6,
PSMD7, PSMD8, RBPJ, RIPPLY2, SEM1, SNW1, TBX6, TBXT, WNT3A
